Organism: Homo sapiens
Source: Enrichr library PFOCR Pathways 2023
Set type: genes read from a pathway figure of a published paper
Resource: https://pfocr.wikipathways.org/

Genes (13):
- CRY1 (cryptochrome circadian regulator 1)
- CLOCK (clock circadian regulator)
- DBP (D-box binding PAR bZIP transcription factor)
- PER2 (period circadian regulator 2)
- PER3 (period circadian regulator 3)
- RORA (RAR related orphan receptor A)
- CRY2 (cryptochrome circadian regulator 2)
- TCN1 (transcobalamin 1)
- C5 (complement C5)
- NFIL3 (nuclear factor, interleukin 3 regulated)
- C3 (complement C3)
- PER1 (period circadian regulator 1)
- C5AR1 (complement C5a receptor 1)

Gene list: PMC7456827 F1
Study: PMC7456827
